Organism: Homo sapiens
Source: miEAA, GO Annotations mature

microRNAs (8):
hsa-miR-130a-3p, hsa-miR-146a-5p, hsa-miR-21-5p, hsa-miR-29b-3p, hsa-miR-302a-3p, hsa-miR-30c-5p, hsa-miR-675-5p, hsa-miR-758-3p

microRNA set: cellular response to virus (GO:0098586)
